# positive regulation of autophagosome-lysosome fusion

Organism: Mus musculus
Source: Gene Ontology annotations
Aspect: biological process
Evidence codes: IEA electronic annotation; ISO sequence orthology

Any process that activates or increases the rate which autophagosomes fuse with a vacuole (yeast) or lysosome (e.g. mammals and insects).

Genes annotated directly (2):
- Znrf2 (zinc and ring finger 2): involved in, IEA; ISO
- Znrf1 (zinc and ring finger 1): involved in, IEA; ISO

Identifier: GO:0160177
Parent terms: is a positive regulation of vesicle fusion
Regulates: positively regulates autophagosome-lysosome fusion
